Term: hereditary sensory and autonomic neuropathy type 1
Species: Homo sapiens
Database: DISEASES (Jensen lab), knowledge channel; confidence from 1 to 5
Description: A hereditary sensory and autonomic neuropathy characterized by slowly progressing, prominent, predominantly distal sensory loss and autonomic disturbances with juvenile or adult onset and autosomal dominant inheritance.
Identifier: DOID:0070162
Synonyms: hereditary sensory and autonomic neuropathy type I; hereditary sensory neuropathy type 1; hereditary sensory neuropathy type I; HSAN1; HSN1
Parent terms: is a hereditary sensory and autonomic neuropathy; is a autosomal dominant disease
Child terms with annotated genes: hereditary sensory and autonomic neuropathy type 1A (1); hereditary sensory neuropathy type 1E (1)

Genes annotated directly (1):
- SPTLC1 (serine palmitoyltransferase long chain base subunit 1): confidence 5, MedlinePlus

Further genes annotated to more specific terms (1):
DNMT1
